Gene list: trps1
Organism: Homo sapiens
Source: Harmonizome dataset GeneRIF Biological Term Annotations
Set type: biological term
Association: gene-biological term associations from literature-supported statements describing functions of genes
Measurement: association by literature curation
trichorhinophalangeal syndrome I. This gene encodes a transcription factor that represses GATA-regulated genes and binds to a dynein light chain protein. Binding of the encoded protein to the dynein light chain protein affects binding to GATA consensus sequences and suppresses its transcriptional activity. Defects in this gene are a cause of tricho-rhino-phalangeal syndrome (TRPS) types I-III. [provided by RefSeq, Jul 2008] (NCBI Entrez Gene Database, 7227)

Genes (7):
MIR222 RNF4 ESR1 MIR221 ABCB1 TRPS1 UBE2I
